Impaired Lipolysis MP:0008033
Mus musculus, Enrichr library MGI Mammalian Phenotype Level 4 2024

Set type: genes associated with a phenotype
Resource: http://www.informatics.jax.org/

Genes (13):
- Fabp4 (fatty acid binding protein 4, adipocyte)
- Irs1 (insulin receptor substrate 1)
- Fgf21 (fibroblast growth factor 21)
- Plin1 (perilipin 1)
- Cav1 (caveolin 1, caveolae protein)
- Hcar1 (hydrocarboxylic acid receptor 1)
- Thra (thyroid hormone receptor alpha)
- Col18a1 (collagen, type XVIII, alpha 1)
- Pnpla2 (patatin-like phospholipase domain containing 2)
- Azgp1 (alpha-2-glycoprotein 1, zinc)
- Cebpb (CCAAT/enhancer binding protein beta)
- Abhd5 (abhydrolase domain containing 5)
- Mgll (monoglyceride lipase)
